Set: TG(14:0/22:5(7Z,10Z,13Z,16Z,19Z)/18:3(9Z,12Z,15Z))
Species: Homo sapiens
Database: Harmonizome dataset HMDB Metabolites of Enzymes
Link: http://www.hmdb.ca/metabolites/HMDB42894
Set type: metabolite
Association: protein-metabolite associations by manual literature curation
Measurement: association by literature curation

Genes (34):
APOA1 APOA4 APOA5 APOB APOC3 APOE CD36 CEL CES1 CETP CPT1A CPT1B CPT2 DGAT1 DGAT2 LIPA LIPC LIPE LIPF LIPG LPL MGLL MOGAT1 MOGAT2 MOGAT3
MTTP P4HB PLB1 PNLIP PNLIPRP1 PNLIPRP2 PNPLA3 PNPLA4 SLC27A1
